Organism: Homo sapiens
Source: ChEA3 tissue library, prostate
Content: genes co-expressed with the factor in samples of this tissue

Co-expressed genes (300):
ZNF253, ZNF708, ZNF100, ZNF91, ZNF493, ZNF254, ZNF320, USF3, PUS7L, ZNF141, ZNF675, ZNF431, ZNF529, ZNF506, THUMPD1, PHF3, KRABD5, ZNF268, GPALPP1, PLCB1, HYCC2, ZNF85, ZNF33B, MAPKAPK5, ZNF737,
ZFP14, INO80D, SCAF11, ZNF880, TET2, ZNF844, ZNF429, ZNF667, DPY19L3, CTD-2245F17.3, SENP6, ZNF606, BRWD1, ZNF704, ZNF426, ZBTB37, ZNF780B, ZNF573, ZNF568, ZNF280D, FBXL20, FBXO25, RP11-255H23.2, ZNF93, AKAP9,
PPP1R9A, SBF2, GCC2, RC3H1, SMAD2, ZNF829, ZNF891, ZNF559, GOLGB1, ZNF417, ZNF528, ZNF233, ZNF470, TMEM192, KANSL1L, ZDHHC21, SLX4IP, ZNF681, ZNF721, ZNF440, PIAS2, PLEKHA5, UBN2, N4BP2, PHC3,
TEX9, ZNF587, MPV17L, CENPC, TCTN1, ZNF562, ZNF549, ZNF793, MDM4, SCAI, MINDY2, VPS13B, ZNF850, CCSER1, ZNF677, GK5, ZNF264, ZNF808, BLOC1S6, ZNF621, FRK, VPS13C, ZNF283, ZNF790, ZNF347,
SMARCA2, PEX1, EIF2AK2, RPAP2, MYO9A, HOOK3, MIPOL1, ZNF507, C8orf34, NOPCHAP1, ZFP30, ICA1L, RO60, CFAP69, NFIB, TNRC6B, ZNF224, KATNAL2, ACSM3, ZNF124, LONP2, SHPRH, TAB3, CTD-2554C21.2, ZNF570,
ZC3H6, FAM227A, TAOK1, INTS6, ZNF382, DNAJC10, HACE1, AGO3, POU5F2, ARIH1, KPNA5, ZNF552, ZKSCAN1, PLEKHM3, N4BP2L2, HLA-DQA1, FAM241A, CPLANE1, NKTR, CCDC186, TTC3, MBD5, WDPCP, ZNF546, ZNF587B,
PDE3B, HERC2P9, BLTP1, ZNF736, UGGT2, PIKFYVE, ATAD2B, FAM47E, FSIP2, NHLRC2, ARHGEF38, SFT2D2, PCCA, ZNF480, ACVR2B, ZNF37A, ZNF773, MED28, TBCK, ZNF519, EPC1, FGF13, RP11-226E21.4, MSI2, ZNF418,
NEDD4, ARHGAP28, TIGD1, ZNF566, CCDC125, ZBTB44, ZNF136, ZNF782, SLC35A3, TMEM45A, ZNF611, MORC4, TMEM106B, ZNF559-ZNF177, ASTN2, BMS1P1, LCLAT1, FNTA, ZNF432, DNAL1, DDX17, SPEF2, ZNF814, NSD3, ATP9B,
CARF, ZNF292, CLASP2, ORC4, ZNF321P, ETFBKMT, RBM47, CFAP54, ANKRD36, ZNF345, NIPAL2, ZNF585A, B4GALNT2, ZNF37BP, GOLGA4, RP11-124L9.2, RAB3IP, ZNF841, MAGI1, DNAJB14, ZDHHC17, SENP7, EXOSC6, GRK3, PCDHA4,
ATP6V0A2, CFAP91, SECISBP2, POLI, DDI2, CFLAR, INTU, PARD3B, ATF7IP, ZNF451, RAB21, BAZ2B, TUT7, MRTFB, TBC1D8B, USP3, ZNF548, GABPB2, ZNF439, STX17, SULT1B1, ZNF33A, ATP8A1, CA5B, ZSCAN30,
FAM221A, REL, ZNF430, TBC1D32, UTY, ZNF626, NOTCH2NLA, ZNF765, CYSLTR1, ESCO1, SMAD4, CHD6, GARRE1, USP34, PCMTD1, GPR155, FAXC, SMG1, C12orf76, LRP2BP, PIK3C3, ARID2, CACNB4, ODF2L, CEP290,
ZNF665, NPHP3, CATSPER2, AFG2A, EFHC1, EFCAB6, ZNF776, CNOT2, DYNAP, NFX1, MPDZ, CEP350, ASB3, PXMP4, CLN5, NCOA2, ZNF333, HTN1, CCDC66, SYNJ2BP, FARP1, TRIM13, ZNF383, ABRAXAS1, FTO

Transcription factor: ZNF43 (zinc finger protein 43)
